Organism: Homo sapiens
Source: miEAA, GO Annotations indirect mature

microRNAs (8):
hsa-miR-1-3p hsa-miR-124-3p hsa-miR-17-5p hsa-miR-183-5p hsa-miR-19b-3p hsa-miR-331-3p hsa-miR-615-3p hsa-miR-92a-3p

microRNA set: regulation of cartilage development (GO:0061035)
